carnosine N-methyltransferase activity (GO:0030735)
Mus musculus, miEAA, GO Annotations indirect mature

microRNAs (3):
- mmu-miR-466l-5p
- mmu-miR-466n-5p
- mmu-miR-669d-5p
